protein localization to chromosome
Homo sapiens, Harmonizome dataset GO Biological Process Annotations 2015

Any process in which a protein is transported to, or maintained at, a specific location on a chromosome. (Gene Ontology, GO_0034502)

Link: http://amigo.geneontology.org/amigo/term/GO:0034502
Set type: biological process

Genes (26):
TERF2IP, ZW10, PLK1, RAD21, SPO11, ESCO2, HASPIN, RB1, MTBP, ACD, SPDL1, RCC2, TERF2, BUB1B, CDK1, CHAMP1, TNKS, TNKS2, CENPA, WAPL, TINF2, EZH2, PARP3, TEX15, KNL1,
AURKB
